Gene list: Tonsillectomy
Species: Homo sapiens
Database: Enrichr library PhenGenI Association 2021
Set type: genes mapped to variants associated with a trait
Resource: https://www.ncbi.nlm.nih.gov/gap/phegeni

Genes (50):
ABO, ACTL9, ADAM23, ADAMTS10, BTF3L4P3, CD40, CORO1A, CXCL13, CYCSP55, DENND2B, DUSP10, ENO1, FOXA1, FOXN1, GNA12, HLA-B, HMGA1, HMGN1P19, HORMAD2, HOTAIRM1, IKZF1, ITSN1, KLHL1, LGI2, LTBR,
MAPK3, MIPOL1, MIR6891, MTMR3, NFKB1, QRSL1P2, RAC1P6, RAP1GAP2, RPL13P2, RPL23AP19, SAMD10, SBK1, SEPSECS, SH2B3, SLC12A8, SPMIP7, SPRED2, SURF6, TBX1, TET2, TFEC, TNFAIP3, TNFSF13B, TTC4P1, WNT2
